# alkaline pH resistance: decreased (calcium dichloride)

Organism: Saccharomyces cerevisiae S288C
Source: Saccharomyces Genome Database phenotype annotations

Genes whose perturbation gives this phenotype (49):
- ADA2 (chromatin-binding transcription regulator ADA2): null, systematic mutation set, alkaline conditions (pH 7.5) | YPD, growth defects at pH 7.5 in 60 mM calcium chloride - vma phenotype PMID:15937126
- AFT1 (DNA-binding transcription factor AFT1): null, systematic mutation set, alkaline conditions (pH 7.5) | YPD, growth defects at pH 7.5 in 60 mM calcium chloride - vma phenotype PMID:15937126
- ANP1 (Anp1p): null, systematic mutation set, alkaline conditions (pH 7.5) | YPD, growth defects at pH 7.5 in 60 mM calcium chloride - vma phenotype PMID:15937126
- ARO1 (pentafunctional protein ARO1p): null, systematic mutation set, alkaline conditions (pH 7.5) | YPD, growth defects at pH 7.5 in 60 mM calcium chloride - vma phenotype PMID:15937126
- CAK1 (cyclin-dependent protein kinase-activating kinase CAK1): null, systematic mutation set, alkaline conditions (pH 7.5) | YPD, growth defects at pH 7.5 in 60 mM calcium chloride - vma phenotype PMID:15937126
- CKB2 (casein kinase 2 regulatory subunit CKB2): null, systematic mutation set, alkaline conditions (pH 7.5) | YPD, growth defects at pH 7.5 in 60 mM calcium chloride - vma phenotype PMID:15937126
- CLC1 (clathrin light chain CLC1): null, systematic mutation set, alkaline conditions (pH 7.5) | YPD, growth defects at pH 7.5 in 60 mM calcium chloride - vma phenotype PMID:15937126
- CRZ1 (DNA-binding transcription factor CRZ1): null, systematic mutation set, alkaline conditions (pH 7.5) | YPD, growth defects at pH 7.5 in 60 mM calcium chloride - vma phenotype PMID:15937126
- CTR1 (high-affinity Cu transporter CTR1): null, systematic mutation set, alkaline conditions (pH 7.5) | YPD, growth defects at pH 7.5 in 60 mM calcium chloride - vma phenotype PMID:15937126
- CYS4 (cystathionine beta-synthase CYS4): null, systematic mutation set, alkaline conditions (pH 7.5) | YPD, growth defects at pH 7.5 in 60 mM calcium chloride - vma phenotype PMID:15937126
- GET2 (GET complex subunit GET2): null, systematic mutation set, alkaline conditions (pH 7.5) | YPD, growth defects at pH 7.5 in 60 mM calcium chloride - vma phenotype PMID:15937126
- GLY1 (threonine aldolase GLY1): null, systematic mutation set, alkaline conditions (pH 7.5) | YPD, growth defects at pH 7.5 in 60 mM calcium chloride - vma phenotype PMID:15937126
- ILV1 (threonine ammonia-lyase ILV1): null, systematic mutation set, alkaline conditions (pH 7.5) | YPD, growth defects at pH 7.5 in 60 mM calcium chloride - vma phenotype PMID:15937126
- KEX2 (kexin KEX2): null, systematic mutation set, alkaline conditions (pH 7.5) | YPD, growth defects at pH 7.5 in 60 mM calcium chloride - vma phenotype PMID:15937126
- KRE1 (Kre1p): null, systematic mutation set, alkaline conditions (pH 7.5) | YPD, growth defects at pH 7.5 in 60 mM calcium chloride - vma phenotype PMID:15937126
- LDB7 (Ldb7p): null, systematic mutation set, alkaline conditions (pH 7.5) | YPD, growth defects at pH 7.5 in 60 mM calcium chloride - vma phenotype PMID:15937126
- NGG1 (histone acetyltransferase NGG1): null, systematic mutation set, alkaline conditions (pH 7.5) | YPD, growth defects at pH 7.5 in 60 mM calcium chloride - vma phenotype PMID:15937126
- PET20 (Pet20p): null, systematic mutation set, alkaline conditions (pH 7.5) | YPD, growth defects at pH 7.5 in 60 mM calcium chloride - vma phenotype PMID:15937126
- PHO2 (Pho2p): null, systematic mutation set, alkaline conditions (pH 7.5) | YPD, growth defects at pH 7.5 in 60 mM calcium chloride - vma phenotype PMID:15937126
- PHO4 (phosphate-sensing transcription factor PHO4): null, systematic mutation set, alkaline conditions (pH 7.5) | YPD, growth defects at pH 7.5 in 60 mM calcium chloride - vma phenotype PMID:15937126
- PHO81 (Pho81p): null, systematic mutation set, alkaline conditions (pH 7.5) | YPD, growth defects at pH 7.5 in 60 mM calcium chloride - vma phenotype PMID:15937126
- PHO85 (cyclin-dependent serine/threonine-protein kinase PHO85): null, systematic mutation set, alkaline conditions (pH 7.5) | YPD, growth defects at pH 7.5 in 60 mM calcium chloride - vma phenotype PMID:15937126
- PTC1 (type 2C protein phosphatase PTC1): null, systematic mutation set, alkaline conditions (pH 7.5) | YPD, growth defects at pH 7.5 in 60 mM calcium chloride - vma phenotype PMID:15937126
- RIB4 (lumazine synthase RIB4): null, systematic mutation set, alkaline conditions (pH 7.5) | YPD, growth defects at pH 7.5 in 60 mM calcium chloride - vma phenotype PMID:15937126
- RNR1 (ribonucleotide-diphosphate reductase subunit RNR1): null, systematic mutation set, alkaline conditions (pH 7.5) | YPD, growth defects at pH 7.5 in 60 mM calcium chloride - vma phenotype PMID:15937126
- RPB4 (DNA-directed RNA polymerase II subunit RPB4): null, systematic mutation set, alkaline conditions (pH 7.5) | YPD, growth defects at pH 7.5 in 60 mM calcium chloride - vma phenotype PMID:15937126
- SHP1 (protein phosphatase regulator SHP1): null, systematic mutation set, alkaline conditions (pH 7.5) | YPD, growth defects at pH 7.5 in 60 mM calcium chloride - vma phenotype PMID:15937126
- SNF5 (Snf5p): null, systematic mutation set, alkaline conditions (pH 7.5) | YPD, growth defects at pH 7.5 in 60 mM calcium chloride - vma phenotype PMID:15937126
- SNF6 (Snf6p): null, systematic mutation set, alkaline conditions (pH 7.5) | YPD, growth defects at pH 7.5 in 60 mM calcium chloride - vma phenotype PMID:15937126
- SWI3 (Swi3p): null, systematic mutation set, alkaline conditions (pH 7.5) | YPD, growth defects at pH 7.5 in 60 mM calcium chloride - vma phenotype PMID:15937126
- TAT1 (amino acid transporter TAT1): null, systematic mutation set, alkaline conditions (pH 7.5) | YPD, growth defects at pH 7.5 in 60 mM calcium chloride - vma phenotype PMID:15937126
- TRP1 (phosphoribosylanthranilate isomerase TRP1): null, systematic mutation set, alkaline conditions (pH 7.5) | YPD, growth defects at pH 7.5 in 60 mM calcium chloride - vma phenotype PMID:15937126
- TRP2 (anthranilate synthase TRP2): null, systematic mutation set, alkaline conditions (pH 7.5) | YPD, growth defects at pH 7.5 in 60 mM calcium chloride - vma phenotype PMID:15937126
- TRP3 (bifunctional anthranilate synthase/indole-3-glycerol-phosphate synthase): null, systematic mutation set, alkaline conditions (pH 7.5) | YPD, growth defects at pH 7.5 in 60 mM calcium chloride - vma phenotype PMID:15937126
- TRP4 (anthranilate phosphoribosyltransferase): null, systematic mutation set, alkaline conditions (pH 7.5) | YPD, growth defects at pH 7.5 in 60 mM calcium chloride - vma phenotype PMID:15937126
- TRP5 (tryptophan synthase TRP5): null, systematic mutation set, alkaline conditions (pH 7.5) | YPD, growth defects at pH 7.5 in 60 mM calcium chloride - vma phenotype PMID:15937126
- VMA3 (H(+)-transporting V0 sector ATPase subunit c): null, systematic mutation set, alkaline conditions (pH 7.5) | YPD, growth defects at pH 7.5 in 60 mM calcium chloride - vma phenotype PMID:15937126
- VMA5 (H(+)-transporting V1 sector ATPase subunit C): null, systematic mutation set, alkaline conditions (pH 7.5) | YPD, growth defects at pH 7.5 in 60 mM calcium chloride - vma phenotype PMID:15937126
- VMA9 (H(+)-transporting V0 sector ATPase subunit e): null, systematic mutation set, alkaline conditions (pH 7.5) | YPD, growth defects at pH 7.5 in 60 mM calcium chloride - vma phenotype PMID:15937126
- VPS15 (ubiquitin-binding serine/threonine protein kinase VPS15): null, systematic mutation set, alkaline conditions (pH 7.5) | YPD, growth defects at pH 7.5 in 60 mM calcium chloride - vma phenotype PMID:15937126
- VPS16 (tethering complex subunit VPS16): null, systematic mutation set, alkaline conditions (pH 7.5) | YPD, growth defects at pH 7.5 in 60 mM calcium chloride - vma phenotype PMID:15937126
- VPS34 (phosphatidylinositol 3-kinase VPS34): null, systematic mutation set, alkaline conditions (pH 7.5) | YPD, growth defects at pH 7.5 in 60 mM calcium chloride - vma phenotype PMID:15937126
- VPS45 (Vps45p): null, systematic mutation set, alkaline conditions (pH 7.5) | YPD, growth defects at pH 7.5 in 60 mM calcium chloride - vma phenotype PMID:15937126
- VPS54 (Vps54p): null, systematic mutation set, alkaline conditions (pH 7.5) | YPD, growth defects at pH 7.5 in 60 mM calcium chloride - vma phenotype PMID:15937126
- YDR114C (uncharacterized protein): null, systematic mutation set, alkaline conditions (pH 7.5) | YPD, growth defects at pH 7.5 in 60 mM calcium chloride - vma phenotype PMID:15937126
- YEL045C: null, systematic mutation set, alkaline conditions (pH 7.5) | YPD, growth defects at pH 7.5 in 60 mM calcium chloride - vma phenotype PMID:15937126
- YJL175W: null, systematic mutation set, alkaline conditions (pH 7.5) | YPD, growth defects at pH 7.5 in 60 mM calcium chloride - vma phenotype PMID:15937126
- YMR031W-A: null, systematic mutation set, alkaline conditions (pH 7.5) | YPD, growth defects at pH 7.5 in 60 mM calcium chloride - vma phenotype PMID:15937126
- ZAP1 (Zap1p): null, systematic mutation set, alkaline conditions (pH 7.5) | YPD, growth defects at pH 7.5 in 60 mM calcium chloride - vma phenotype PMID:15937126

Parent terms: is a alkaline pH resistance: decreased
